# Anterior predominant thick cortex pachygyria

Organism: Homo sapiens
Source: Human Phenotype Ontology gene annotations

Pachygyria with cortical thickness greater than 10 mm and an anterior predominant severity gradient. The severity gradient is determined based on the gyral width, with gyri typically wider than 5mm over the more severely affected regions. Anterior predominant gradient indicates pachygyria more severe over the frontal and temporal lobes.

Genes with this phenotype in their diseases (1):
- PAFAH1B1 (platelet activating factor acetylhydrolase 1b regulatory subunit 1): Lissencephaly due to LIS1 mutation (ORPHA:95232, frequent)

Identifier: HP:0020191
Synonyms: Pachygyria with cortical thickness > 10 mm anterior predominant
Parent terms: is a Thick pachygyria
